microRNA: rno-miR-329-3p
Species: Rattus norvegicus
Database: miRDB v6.0
Method: targets predicted by MirTarget, scored from 50 to 100; a score above 80 is most likely real

Predicted targets, score 80 to 90 (49):
- Fxr2 (FMR1 autosomal homolog 2)
- Tmed9 (transmembrane p24 trafficking protein 9)
- Gxylt1 (glucoside xylosyltransferase 1)
- Grb2 (growth factor receptor bound protein 2)
- Dsc2 (desmocollin 2)
- Zcchc10 (zinc finger CCHC-type containing 10)
- Ptrh2 (peptidyl-tRNA hydrolase 2)
- Spsb4 (splA/ryanodine receptor domain and SOCS box containing 4)
- Usp32 (ubiquitin specific peptidase 32)
- Shroom3 (shroom family member 3)
- Trak1 (trafficking kinesin protein 1)
- Pcdha4 (protocadherin alpha 4)
- Stard6 (StAR-related lipid transfer domain containing 6)
- Mark1 (microtubule affinity regulating kinase 1)
- Nus1 (NUS1 dehydrodolichyl diphosphate synthase subunit)
- Bmp5 (bone morphogenetic protein 5)
- Cacna1b (calcium voltage-gated channel subunit alpha1 B)
- Ahnak (AHNAK nucleoprotein)
- Ppp1r14c (protein phosphatase 1, regulatory (inhibitor) subunit 14c)
- Tpbg (trophoblast glycoprotein)
- Dcdc2a (doublecortin domain containing 2a)
- Rad54l2 (RAD54 like 2)
- Ccdc81 (coiled-coil domain containing 81)
- Kbtbd2 (kelch repeat and BTB domain containing 2)
- Rnf19a (ring finger protein 19A, RBR E3 ubiquitin protein ligase)
- Dusp22 (dual specificity phosphatase 22)
- Khdrbs2 (KH RNA binding domain containing, signal transduction associated 2)
- Chmp3 (charged multivesicular body protein 3)
- Usp25 (ubiquitin specific peptidase 25)
- Cfhr4 (complement factor H-related 4)
- Depdc1b (DEP domain containing 1B)
- Krit1 (KRIT1, ankyrin repeat containing)
- Maob (monoamine oxidase B)
- Nphs2 (NPHS2 stomatin family member, podocin)
- Slf2 (SMC5/6 complex localization factor 2)
- Mtfmt (mitochondrial methionyl-tRNA formyltransferase)
- Stx1b (syntaxin 1B)
- Arhgap21 (Rho GTPase activating protein 21)
- Atg12 (autophagy related 12)
- Capzb (capping actin protein of muscle Z-line subunit beta)
- Tgs1 (trimethylguanosine synthase 1)
- Pam (peptidylglycine alpha-amidating monooxygenase)
- Rabgap1 (RAB GTPase activating protein 1)
- Prmt8 (protein arginine methyltransferase 8)
- G3bp1 (G3BP stress granule assembly factor 1)
- Ppp1r3b (protein phosphatase 1, regulatory subunit 3B)
- Tceal8 (transcription elongation factor A like 8)
- Slc25a46 (solute carrier family 25, member 46)
- Nemp1 (nuclear envelope integral membrane protein 1)

Predicted targets, score 90 to 100 (18):
Stard13, Btnl7, Arhgap12, Oas3, Ppp1r42, Gca, Srsf4, Mylk, Acvr1b, Epha4, B3galt5, Blcap, Ptprj, Btnl5, Dusp10, Tent4b, Thrb, Csnk1g3
